Transcription factor: EVX1 (even-skipped homeobox 1)
Species: Homo sapiens
Database: ChEA3 tissue library, lung
Content: genes co-expressed with the factor in samples of this tissue

Co-expressed genes (300):
CLEC2A, PADI3, HMGCS2, BTBD16, GSTM1, ZKSCAN7P1, RP1-81D8.4, FGFR3, DNAJA1P4, OR7E1P, RP11-618I10.4, AC084121.17, OR7E90P, GRXCR2, RP11-143H17.1, IGHVIII-11-1, ASH2LP1, OR4H12P, RPLP0P1, RP11-787P24.4, TMCC1P1, KB-1183D5.16, AL672296.1, RP3-431C21.1, LARP1BP1,
RP11-170L3.6, ZBTB7C, RP11-56P9.8, FAM166AP10, RP11-249L21.2, ZNF486, RP11-168J5.2, RP11-379J13.1, RP11-843B15.3, RP11-693I21.1, RP11-856M7.7, OR52B3P, OFD1P3Y, OR4A3P, RP11-526I8.2, SAGE2P, DEFB115, ZNF736P10Y, OR6S1, MAGEB18, ABHD17AP7, ACTRT2, MED28P4, CTD-3073N11.7, RP11-313E19.1,
RPSAP35, RP1-20N2.7, FAM90A10, CST11, RP11-220H4.6, CTC-421K24.1, RP4-620E11.5, VN2R9P, RP5-1046G13.2, MTATP6P7, OR2W2P, HIGD1AP9, HMGN1P17, NOS2P2, TRIM51, OR7E89P, PPP1R10P1, SLC2A1, MTCO3P35, URAD, SUMO2P4, CYP2AC1P, RP11-790I12.6, NLGN4X, MTND5P7,
MTCO1P5, RP11-12N13.1, CTD-2377D24.2, C5orf52, BMS1P13, LIPK, RPL18AP14, TRIM77, ZNF859P, OR10H2, OR2G6, CYP4F8, RP11-556G22.1, TRIM60P13, HIGD1AP2, OR5K1, SNX33P1, CDY1B, RP11-429P7.1, CTB-88F18.2, RP4-562J12.1, AC114814.2, OR5D15P, SLITRK6, H2AZP5,
RP1-232L22__A.1, GCNT1P2, NPM1P28, CAND1, RP11-305A4.5, RP11-81B23.1, CASP14, RP11-630D6.1, OR51A8P, AP000445.2, CTC-470E21.1, EIF1P1, CMB9-14B22.1, RP11-155G14.1, WSCD2, RP11-163O19.11, OR52A1, AC073150.6, FUT9, LGR5, RP4-609E1.2, CDCA4P3, DEFB126, F9, RPS3AP42,
RP11-313I2.13, RP11-693J15.3, LCE1D, RP11-780M14.1, ABHD17AP5, SLC38A11, RP11-277J24.1, IMPDH1P11, PRSS59P, HMGB1P18, MYL6BP1, OR5BE1P, RPL12P9, NOP56P2, AC004870.5, KRTAP19-3, RP11-811I15.1, PHYHIPL, RP11-432M8.10, OR52B4, RP11-355I22.8, RP11-351I21.6, AC093084.1, RP11-633G11.1, RP11-184C23.4,
RP11-384D10.1, LRRC3C, CBX1P4, CCKAR, SPATA16, RP11-291C6.1, SHISA6, GKN1, GCK, RP11-571I18.2, RP11-75L1.6, TRIM24, AC139712.2, A4GNT, EIF4EP3, RP3-431P23.2, HMGN1P16, RP11-713P14.1, CTD-2008O4.1, LGI2, CLCA2, USP41P, RBM22P3, TPST2P1, SLC6A8,
PLA2G2F, KLK3, NRXN3, RP11-468N14.6, RP11-411B10.5, OR2AT4, RP11-98E6.1, RP4-559A3.7, DNAJC19P3, RP11-56M3.1, ADAMTS19, PRDX2P3, OR52E1, NR1H5P, OR4P1P, CT47A1, CTD-2235C13.1, COXFA4L2, SIM2, ATP6V1G1P6, HSPA8P13, HOXD4, RP11-665E10.3, EEF1A1P39, ADAD1P2,
MTHFD2P4, PCP4L1, UGT1A10, HSFY1P1, AKIRIN1P1, RP11-358N4.6, DTX1, NF1P4, UBE2FP2, MOGAT2, KRT71, TFF1, RP11-90E9.1, PGBD4P8, RP11-141P6.1, SEZ6L, S100P, DKK4, CTD-3088G3.4, SERINC2, AL022344.2, EPHB6, RP3-344J20.1, MUC6, MTND1P36,
SHH, RPL31P20, RP11-1396O13.2, NDUFS5, GAPDHP20, WIZP1, RFX6, RPL7L1P13, KCNK16, FRRS1, NUDT4, GNAT2, SULT1D1P, TP53TG3F, RBM22P12, RP13-643D4.1, TMBIM7P, BTF3L4P1, OR13J1, AC010086.1, TRIM9, AC005154.8, MTND1P27, DUSP26, CYP4F22,
Z83313.1, HMGN1P18, PPFIBP2, OR5B12, NUDT19P5, PRR36, BEST3, TOX3, KRT17P6, KRT36, SBK1, RP11-374M1.10, ADCYAP1, ENTPD7, RP3-388M5.8, SDC1, ALDH1L1, AC073464.4, ARSFP1, MDM2, PNCK, PSCA, GHRL, KAAG1, RPS4XP15,
TMEM179, PPP1R26P5, PPM1H, KCNJ1, CHGA, TRIM49D2, FGF20, GRIK3, VCX2, TRIM71, MTCYBP2, LINGO1, FOXP4, NKAIN2, KIF18BP1, GABRR2, OR5AP2, HNRNPA1P37, AMELX, ALG1L5P, FAM228A, RP11-667K14.8, LPA, LIN28A, NECTIN1
